Organism: Homo sapiens
Source: Enrichr library Enrichr Submissions TF-Gene Coocurrence
Set type: genes that most often occur with a transcription factor in gene lists submitted by users
Resource: http://amp.pharm.mssm.edu/Enrichr

Genes (299):
ACLY, ACTB, ACTG1, ACTR2, ACTR3, ADAR, ADD1, AFF4, AGFG1, AHNAK, ALDOA, ANXA2, ARF4, ARID1A, ATF3, ATP1A1, ATP2A2, AURKB, AZI2, B2M, BAZ1A, BCLAF1, BHLHE40, BRD2, BTG1,
BTG2, BZW1, CALR, CANX, CAPZA1, CCDC6, CCT2, CCT3, CDC5L, CDKN1A, CELSR1, CFL1, CHD4, CHD7, CHD8, CISD2, CLIC4, CLIP1, CLTC, COPA, CORO1C, CSDE1, CSNK1A1, CSRP1, CTDSP2,
CTNNA1, CTNNB1, CTSB, DDOST, DDR2, DDX1, DDX17, DDX21, DDX24, DDX3X, DDX5, DHX15, DHX8, DLC1, DNAJA1, DNAJA2, DNAJB1, DNPEP, DPYSL2, DUSP1, DYNC1H1, EEF2, EFNA2, EGR1, EIF1,
EIF2S1, EIF4G2, EIF5, ELL2, EPRS1, ETF1, EZR, FANCA, FASN, FDFT1, FEM1C, FKBP5, FLNB, FN1, FOS, FOSL2, FUS, G3BP1, G3BP2, GADD45B, GAPDH, GNA13, GNAS, GPI, GRN,
GSK3B, GTF2I, GTPBP4, HDAC1, HDLBP, HECA, HHAT, HIF1A, HMGA1, HNRNPA1, HNRNPA2B1, HNRNPC, HNRNPF, HNRNPH1, HNRNPK, HNRNPL, HNRNPM, HNRNPU, HOOK1, HOOK2, HOOK3, HSP90AA1, HSP90AB1, HSP90B1, HSPA4,
HSPA5, HSPA8, HSPA9, HSPB1, HSPD1, HSPH1, IARS1, IL6ST, ILF3, IQGAP1, IRF2BP2, ITM2C, JAK1, JUN, JUNB, JUND, KHSRP, KLF6, KPNA1, KPNB1, KTN1, LARP1, LDHA, LGALS3, LMNA,
LMNB1, LRIG1, LRRFIP1, LSM14A, MAP4, MAP4K4, MAPK14, MAPK1IP1L, MATR3, MAX, MBNL1, MCL1, MELTF, MLF2, MRPS12, MRPS7, MRTFA, MSH6, MTDH, MXD1, MYH9, NAP1L1, NAPSA, NCOA3, NCOR1,
NCOR2, NFKB1, NFKBIA, NIPBL, NOLC1, NONO, NOP56, NOP58, NPM1, NPPC, NR3C1, NUCKS1, NUCLEOLIN, NUP153, NUP98, P4HB, PABPC1, PARP1, PCBP2, PDLIM5, PDPK1, PFKFB3, PHLDA1, PICALM, PIK3R1,
PITRM1, PKM, PKN1, PNP, POLR1B, POLR1G, POLR2A, PPP1R12A, PRKAR1A, PRKCSH, PRNP, PRRC2C, PSMA7, PSMC5, PSMD1, PSMD11, PSMD2, PTP4A1, PTPN1, PXDN, RAD23B, RAN, RANBP2, RBBP4, RBM39,
RBMX, RTN4, SAT1, SDCBP, SERBP1, SF3A1, SF3B1, SFPQ, SGK1, SLC25A5, SLC2A1, SLC38A2, SLC3A2, SMARCA4, SMARCA5, SMARCC1, SMC4, SMIM29, SOAT2, SOD2, SON, SP1, SPTBN1, SQSTM1, SRCAP,
SRPRA, SRRM2, SRSF1, SRSF3, SRSF6, SSR1, STAT1, STAT3, STIP1, SUB1, SYNCRIP, TAPBP, TCP1, TGM2, THBS1, THRAP3, TMBIM6, TMPO, TOP1, TOR1AIP1, TOR1AIP2, TPM3, TPR, TRAF3, TRIM28,
TRIP12, TUBA1A, TUBB, TUBB6, TXNIP, UBC, UBE2D3, UBXN4, VCL, VCP, VIM, WARS1, WDR1, WNK1, XRCC5, XRCC6, YBX1, YTHDF2, YWHAE, YWHAZ, ZFAND5, ZFP36L1, ZFR, ZYX

Gene list: TOX4
